PDHB (Homo sapiens): relations recorded in curated interaction databases

PDHB interacts with ACAD9 (BioGRID) [PMID 32877691]; ACTB (BioGRID) [PMID 31536960]; ADORA2A (IntAct/BioGRID) [PMID 28298427]; ADRB2 (BioGRID) [PMID 23798571]; AGPS (BioGRID) [PMID 31536960]; AKT1 (IntAct/BioGRID) [PMID 25640309, 36736316]; AKT2 (BioGRID) [PMID 36736316]; AKTIP (BioGRID) [PMID 27512140]; ANKRD34C (BioGRID) [PMID 31536960]; ANKRD55 (BioGRID) [PMID 31620119]; ANLN (BioGRID) [PMID 31586073]; ANXA7 (IntAct/BioGRID) [PMID 21900206]; APOE (BioGRID) [PMID 31536960]; APP (BioGRID) [PMID 31536960]; ARMC8 (BioGRID) [PMID 26186194]; ARMCX3 (BioGRID) [PMID 31536960]; ASPH (BioGRID) [PMID 31536960]; ASS1 (BioGRID) [PMID 35271311]; ATG16L1 (BioGRID) [PMID 30196744]; ATP2A2 (BioGRID) [PMID 31536960]; ATP5F1A (BioGRID) [PMID 31536960]; ATP5F1B (IntAct/BioGRID) [PMID 28892042, 31536960]; ATP5F1C (BioGRID) [PMID 31536960]; ATP6V1A (BioGRID) [PMID 31536960]; AUH (BioGRID) [PMID 31536960, 32877691].
PDHB interacts with BAG1 (BioGRID) [PMID 34428256]; BANP (IntAct/BioGRID) [PMID 26186194, 28514442, 33961781]; BAP1 (BioGRID) [PMID 35446349]; BCKDHA (BioGRID) [PMID 31536960]; BIRC3 (BioGRID) [PMID 30948266]; BRF2 (IntAct) [PMID 17353931]; BSG (BioGRID) [PMID 34709727]; C1QBP (IntAct) [PMID 28892042]; C9orf78 (BioGRID) [PMID 35241646]; CALR (BioGRID) [PMID 31536960]; CAND1 (IntAct/BioGRID) [PMID 21145461]; CANX (BioGRID) [PMID 31536960]; CAPZA2 (BioGRID) [PMID 35831314]; CAPZB (BioGRID) [PMID 35271311]; CBL (BioGRID) [PMID 36470425]; CCNF (BioGRID) [PMID 36114006]; CCNH (BioGRID) [PMID 35831314]; CDK5RAP2 (IntAct) [PMID 35709258]; CDKN1A (IntAct/BioGRID) [PMID 21900206]; CEP135 (IntAct) [PMID 35709258]; CFAP20 (IntAct/BioGRID) [PMID 27173435]; CFTR (IntAct) [PMID 26618866, 36012204]; CHMP4B (BioGRID) [PMID 31586073]; CIT (BioGRID) [PMID 31586073]; CLEC4E (BioGRID) [PMID 34709727].
PDHB interacts with CLIC1 (BioGRID) [PMID 35831314]; CLIP1 (BioGRID) [PMID 35271311]; COA3 (BioGRID) [PMID 31536960]; COQ2 (IntAct/BioGRID) [PMID 29128334]; CORO1C (BioGRID) [PMID 31536960]; COX15 (IntAct/BioGRID) [PMID 29128334]; COX4I1 (BioGRID) [PMID 31536960]; COX5A (BioGRID) [PMID 26344197, 31536960]; COX6C (BioGRID) [PMID 31536960]; COX7A2 (BioGRID) [PMID 31536960]; COX7A2L (BioGRID) [PMID 31536960]; COX7C (BioGRID) [PMID 31536960]; COX8A (BioGRID) [PMID 31536960]; CTSL (BioGRID) [PMID 34709727]; CUL3 (IntAct/BioGRID) [PMID 21145461, 35563538]; CYC1 (BioGRID) [PMID 31536960]; DCPS (BioGRID) [PMID 29478914]; DDX28 (IntAct) [PMID 28892042]; DLAT (IntAct/BioGRID) [PMID 14638692, 18206651, 26186194, 26344197, 28514442, 28892042 and 2 more]; DLD (IntAct/BioGRID/HPRD) [PMID 7864652, 26186194, 28514442, 28892042, 29128334, 33961781 and 1 more]; DLST (IntAct/BioGRID) [PMID 28892042, 29128334]; DNM1L (IntAct/BioGRID) [PMID 29128334]; DUSP29 (IntAct/BioGRID) [PMID 27880917, 28675297]; DYNC1LI1 (BioGRID) [PMID 35831314]; DYRK2 (BioGRID) [PMID 19287380].
PDHB interacts with E2F4 (BioGRID) [PMID 35253629]; ECT2 (BioGRID) [PMID 22990118, 31586073]; EEF1A1 (BioGRID) [PMID 26344197]; EEF2 (BioGRID) [PMID 31536960]; EGLN3 (BioGRID) [PMID 26972000]; EIF5 (BioGRID) [PMID 22863883]; EMC2 (BioGRID) [PMID 27342126, 31536960]; EMC4 (BioGRID) [PMID 31536960]; EMC8 (BioGRID) [PMID 31536960]; ERAL1 (IntAct) [PMID 28892042]; ESR2 (BioGRID) [PMID 29509190]; EXD2 (BioGRID) [PMID 32877691]; EZH2 (BioGRID) [PMID 36517590]; FANCD2 (BioGRID) [PMID 31180492]; FASTKD2 (IntAct) [PMID 28892042]; FASTKD5 (BioGRID) [PMID 32877691]; FBXO6 (BioGRID) [PMID 22268729]; FCER1A (IntAct/BioGRID) [PMID 21988832]; FHIP2B (IntAct) [PMID 34882091]; FHL2 (IntAct/BioGRID) [PMID 26186194, 28514442, 33961781]; FKBP5 (BioGRID) [PMID 35271311]; FN1 (IntAct/BioGRID) [PMID 19738201]; FOXD4 (IntAct/BioGRID) [PMID 28514442, 33961781]; FZR1 (BioGRID) [PMID 33306668]; GABARAP (IntAct) [PMID 20562859].
PDHB interacts with GATD3 (BioGRID) [PMID 32877691]; GFM1 (BioGRID) [PMID 32877691]; GH1 (IntAct) [PMID 17353931]; GID4 (BioGRID) [PMID 26186194]; GLRX3 (BioGRID) [PMID 35831314]; GNB2 (IntAct/BioGRID) [PMID 21988832]; GRB7 (IntAct/BioGRID) [PMID 21900206]; HADHA (IntAct/BioGRID) [PMID 28892042, 31536960]; HADHB (BioGRID) [PMID 31536960]; HDAC6 (IntAct/BioGRID) [PMID 26496610]; HEATR6 (BioGRID) [PMID 35831314]; HECTD1 (BioGRID) [PMID 29511261]; HINT2 (BioGRID) [PMID 32877691]; HMOX2 (BioGRID) [PMID 31536960]; HSCB (BioGRID) [PMID 33957083]; HSD17B10 (BioGRID) [PMID 22496890]; HSP90B1 (BioGRID) [PMID 31536960]; HSPA1A (BioGRID) [PMID 32687490]; HSPA1B (BioGRID) [PMID 32687490]; HSPA4L (BioGRID) [PMID 35831314]; HSPA5 (IntAct/BioGRID) [PMID 28892042, 31536960]; HSPA7 (BioGRID) [PMID 32687490]; HSPA8 (BioGRID) [PMID 27684187]; HSPA9 (IntAct) [PMID 28892042]; HSPD1 (IntAct) [PMID 28892042].
PDHB interacts with HUWE1 (BioGRID) [PMID 25147182]; IKBKE (IntAct) [PMID 17353931]; IMMT (BioGRID) [PMID 31536960]; ITGB1 (IntAct/BioGRID) [PMID 21988832]; JUN (IntAct) [PMID 25609649]; KCTD12 (BioGRID) [PMID 28869606]; KIF14 (BioGRID) [PMID 31586073]; KIF23 (BioGRID) [PMID 31586073]; KTN1 (BioGRID) [PMID 35831314]; LACTB (BioGRID) [PMID 31536960]; LGALS9 (BioGRID) [PMID 31995728]; LIG1 (BioGRID) [PMID 35831314]; LRPPRC (IntAct) [PMID 28892042]; LRRC59 (BioGRID) [PMID 31536960]; LRRK2 (IntAct) [PMID 31046837]; LSM14B (BioGRID) [PMID 35831314]; MALSU1 (IntAct) [PMID 28892042]; MAP1B (BioGRID) [PMID 35777956]; MAP1LC3B (IntAct) [PMID 20562859]; MAPT (IntAct) [PMID 32812023, 35063084]; MCAT (IntAct) [PMID 28892042]; MCC (IntAct) [PMID 17353931]; MCM3 (BioGRID) [PMID 35831314]; MCM5 (BioGRID) [PMID 35831314]; MCUB (BioGRID) [PMID 32877691].
PDHB interacts with MCUR1 (BioGRID) [PMID 32877691]; MDC1 (BioGRID) [PMID 22990118]; MDH2 (BioGRID) [PMID 32877691]; MECOM (BioGRID) [PMID 30462309]; METTL14 (BioGRID) [PMID 36597993]; METTL15 (BioGRID) [PMID 32877691]; METTL17 (BioGRID) [PMID 32877691]; MGST1 (BioGRID) [PMID 31536960]; MGST3 (BioGRID) [PMID 31536960]; MICALL2 (BioGRID) [PMID 36307841]; MICOS10 (BioGRID) [PMID 31536960]; MIEF1 (IntAct) [PMID 28892042]; MIF (BioGRID) [PMID 33961781]; MOB2 (BioGRID) [PMID 37536630]; MRM3 (IntAct) [PMID 28892042]; MRPL11 (BioGRID) [PMID 32877691]; MRPL58 (BioGRID) [PMID 32877691]; MRPS12 (BioGRID) [PMID 32877691]; MRPS26 (BioGRID) [PMID 32877691]; MRRF (BioGRID) [PMID 32877691]; MT-CO2 (BioGRID) [PMID 31536960]; MTCH2 (BioGRID) [PMID 31536960]; MTERF3 (IntAct) [PMID 28892042]; MTERF4 (IntAct) [PMID 28892042]; MTG1 (BioGRID) [PMID 32877691].
PDHB interacts with MTG2 (IntAct/BioGRID) [PMID 28892042, 32877691]; MTIF2 (BioGRID) [PMID 32877691]; MTIF3 (BioGRID) [PMID 32877691]; MTNAP1 (BioGRID) [PMID 32877691]; MTRES1 (BioGRID) [PMID 32877691]; MTRF1 (BioGRID) [PMID 32877691]; MTRF1L (BioGRID) [PMID 32877691]; MTRFR (BioGRID) [PMID 32877691]; MYC (BioGRID) [PMID 29467282, 36424410]; MYL12A (BioGRID) [PMID 31536960]; NCAPD3 (IntAct) [PMID 29028794]; NDUFA4 (BioGRID) [PMID 31536960]; NDUFA5 (BioGRID) [PMID 31536960]; NDUFA8 (BioGRID) [PMID 31536960]; NDUFA9 (BioGRID) [PMID 31536960]; NDUFAB1 (IntAct) [PMID 28892042]; NDUFB10 (BioGRID) [PMID 31536960]; NDUFS1 (BioGRID) [PMID 31536960]; NDUFS2 (BioGRID) [PMID 31536960]; NDUFS3 (BioGRID) [PMID 31536960]; NDUFS5 (BioGRID) [PMID 31536960]; NDUFS6 (BioGRID) [PMID 31536960]; NDUFS7 (BioGRID) [PMID 31536960]; NDUFS8 (BioGRID) [PMID 31536960]; NDUFV1 (BioGRID) [PMID 31536960].
PDHB interacts with NDUFV2 (BioGRID) [PMID 31536960]; NFKB1 (IntAct) [PMID 25609649]; NFX1 (BioGRID) [PMID 31059266]; NIPSNAP1 (BioGRID) [PMID 31536960]; NIPSNAP2 (BioGRID) [PMID 31536960]; NMRAL1 (BioGRID) [PMID 31796584]; NNT (BioGRID) [PMID 31536960]; NOA1 (IntAct) [PMID 28892042]; NR2C2 (BioGRID) [PMID 30463901]; NR3C1 (BioGRID) [PMID 35124280]; NSUN4 (IntAct) [PMID 28892042]; NTRK1 (BioGRID) [PMID 25921289]; NUDCD1 (BioGRID) [PMID 35831314]; OGDH (IntAct/BioGRID) [PMID 22939629, 28892042, 31536960]; OTC (BioGRID) [PMID 32877691]; P4HA1 (BioGRID) [PMID 31536960]; P4HB (BioGRID) [PMID 31536960]; PARK7 (IntAct/BioGRID) [PMID 29128334]; PCYT2 (BioGRID) [PMID 22863883]; PDHA1 (IntAct/DIP/BioGRID) [PMID 7864652, 12651851, 19081061, 22939629, 26186194, 26344197 and 7 more]; PDHA2 (BioGRID/HPRD) [PMID 7864652, 26344197]; PDHX (IntAct/BioGRID/HPRD) [PMID 7864652, 22939629, 26186194, 28514442, 33961781, 35831314]; PDK1 (IntAct/BioGRID/HPRD) [PMID 7864652, 26186194, 28514442, 28892042, 29568061, 33961781]; PDK2 (IntAct/BioGRID) [PMID 26186194, 28514442, 28892042, 33961781]; PDK3 (IntAct/BioGRID) [PMID 26186194, 28514442, 28892042, 33961781].
PDHB interacts with PFDN1 (IntAct/BioGRID) [PMID 21900206]; PHB1 (BioGRID) [PMID 27025967, 31536960]; PHB2 (BioGRID) [PMID 31536960]; PHGDH (BioGRID) [PMID 35271311]; PJA2 (BioGRID) [PMID 35918402]; PLEKHA4 (BioGRID) [PMID 31091453]; PMPCA (BioGRID) [PMID 32877691]; PMPCB (BioGRID) [PMID 32877691]; POC5 (IntAct) [PMID 35709258]; POLRMT (IntAct) [PMID 28892042]; POR (BioGRID) [PMID 31536960]; PPP3CA (IntAct/BioGRID) [PMID 26186194, 28514442, 33961781, 35831314]; PPP3CB (IntAct/BioGRID) [PMID 26186194, 28514442, 33961781]; PPP3CC (IntAct/BioGRID) [PMID 26186194, 28514442, 33961781]; PPP3R1 (IntAct/BioGRID) [PMID 26186194, 28514442, 33961781]; PPT1 (BioGRID) [PMID 25865307, 26217791]; PRC1 (BioGRID) [PMID 31586073]; PRCP (BioGRID) [PMID 35831314]; PRDM16 (BioGRID) [PMID 30462309]; PRMT1 (BioGRID) [PMID 34728620]; PTBP1 (BioGRID) [PMID 26344197]; PTCD1 (IntAct) [PMID 28892042]; PTP4A1 (BioGRID) [PMID 26186194]; RAB5A (IntAct/BioGRID) [PMID 31980649]; RAB5IF (BioGRID) [PMID 31536960].
PDHB interacts with RAF1 (IntAct) [PMID 37045861]; RAP1B (IntAct/BioGRID) [PMID 21900206]; RBM11 (IntAct) [PMID 35914814]; RBM39 (BioGRID) [PMID 28302793]; RBMX (BioGRID) [PMID 35831314]; RCC1 (IntAct/BioGRID) [PMID 21900206]; RCC2 (BioGRID) [PMID 35831314]; RECQL4 (BioGRID) [PMID 29229926]; RHOA (BioGRID) [PMID 31871319]; RHOB (BioGRID) [PMID 31871319]; RHOG (BioGRID) [PMID 31871319]; RHOJ (BioGRID) [PMID 31871319]; RMC1 (IntAct/BioGRID) [PMID 33144569]; RMND5A (BioGRID) [PMID 26186194]; RND1 (BioGRID) [PMID 31871319]; RNF2 (BioGRID) [PMID 24457600]; RPA1 (BioGRID) [PMID 35831314]; RPA2 (BioGRID) [PMID 35831314]; RPA3 (BioGRID) [PMID 35831314]; RPSA (BioGRID) [PMID 22939629]; RPUSD3 (BioGRID) [PMID 32877691]; RPUSD4 (BioGRID) [PMID 32877691]; RRAGB (BioGRID) [PMID 22863883]; SCCPDH (BioGRID) [PMID 31536960]; SHANK3 (IntAct/BioGRID) [PMID 21653829].
PDHB interacts with SIRT3 (BioGRID) [PMID 31108370]; SIRT4 (IntAct) [PMID 25525879]; SLC16A11 (IntAct) [PMID 28666119]; SLC25A24 (BioGRID) [PMID 31536960]; SLIRP (IntAct/BioGRID) [PMID 28892042, 32877691]; SNAI1 (BioGRID) [PMID 29331416]; SNRPD1 (BioGRID) [PMID 22863883]; SOAT1 (IntAct/BioGRID) [PMID 29128334]; SOCS6 (BioGRID) [PMID 28883622]; SPRTN (BioGRID) [PMID 33567341]; SRRM2 (BioGRID) [PMID 16159877]; SSBP1 (BioGRID) [PMID 32877691]; STAT5A (IntAct/BioGRID) [PMID 26496610, 28514442, 33961781]; STAT5B (IntAct/BioGRID) [PMID 26496610]; STAU1 (BioGRID) [PMID 23125841]; STIP1 (BioGRID) [PMID 33239621]; TACO1 (BioGRID) [PMID 32877691]; TBRG4 (BioGRID) [PMID 32877691]; TENT5C (BioGRID) [PMID 32963011]; TFAM (BioGRID) [PMID 31536960]; TFB1M (IntAct) [PMID 28892042]; TFCP2 (BioGRID) [PMID 31501420]; TMCO1 (BioGRID) [PMID 26344197]; TNIP2 (BioGRID) [PMID 27609421]; TOMM22 (BioGRID) [PMID 31536960].
PDHB interacts with TOMM40 (BioGRID) [PMID 31536960]; TOMM5 (BioGRID) [PMID 31536960]; TRIM28 (BioGRID) [PMID 29955894, 35831314]; TRIM63 (BioGRID/HPRD) [PMID 15967462, 18468620]; TRIM67 (BioGRID) [PMID 36215168]; TRUB2 (BioGRID) [PMID 32877691]; TSC22D1 (IntAct/BioGRID) [PMID 21900206]; TSFM (BioGRID) [PMID 32877691]; TUFM (BioGRID) [PMID 32877691]; UBE2M (BioGRID) [PMID 28581483]; UBQLN2 (BioGRID) [PMID 30442662]; UBR5 (BioGRID) [PMID 32867711]; UBR7 (BioGRID) [PMID 29511261]; UQCRB (BioGRID) [PMID 31536960]; UQCRC1 (BioGRID) [PMID 31536960]; UQCRC2 (BioGRID) [PMID 31536960]; UQCRH (BioGRID) [PMID 31536960]; UQCRQ (BioGRID) [PMID 26344197, 31536960]; USP14 (BioGRID) [PMID 30425250]; USP48 (BioGRID) [PMID 35831314]; VCP (BioGRID) [PMID 31536960]; VDAC1 (IntAct/BioGRID) [PMID 29128334, 31536960]; VDAC3 (BioGRID) [PMID 31536960]; VWA8 (BioGRID) [PMID 32877691]; WDR44 (BioGRID) [PMID 35831314].
PDHB interacts with WDR5 (BioGRID) [PMID 33022573]; WRAP73 (IntAct) [PMID 17353931]; WWOX (BioGRID) [PMID 30619736]; YAP1 (BioGRID) [PMID 30472188, 31501420]; YARS2 (IntAct) [PMID 28892042]; YBX1 (IntAct) [PMID 28892042]; YWHAE (BioGRID) [PMID 22863883]; ZNF746 (BioGRID) [PMID 25315684]; ZNF782 (BioGRID) [PMID 31536960]; ZRANB1 (BioGRID) [PMID 35944360].
PDHB is affected by (R)-lipoate (IntAct) [PMID 14681455, 16436377, 19081061, 19240034, 24534072, 29608861]; FAD (IntAct) [PMID 14681455, 16436377, 19081061, 19240034, 24534072, 29608861]; magnesium(2+) (IntAct) [PMID 11752427, 11795479, 14681455]; thiamine(1+) diphosphate(3-) (IntAct) [PMID 11752427, 11795479, 14681455, 16436377, 19081061, 19240034 and 2 more].
PDHB is in a complex with DLAT (IntAct) [PMID 14681455, 16436377, 19081061, 19240034, 24534072, 29608861]; DLD (IntAct) [PMID 14681455, 16436377, 19081061, 19240034, 24534072, 29608861]; PDHA1 (IntAct) [PMID 11752427, 11795479, 14681455, 19081061, 19240034, 24534072 and 1 more]; PDHA2 (IntAct) [PMID 14681455, 16436377, 19081061, 19240034, 24534072, 29608861]; PDHX (IntAct) [PMID 14681455, 16436377, 19081061, 19240034, 24534072, 29608861].